Organism: Danio rerio
Source: FishEnrichr library GO Biological Process GeneRIF Predicted zscore
Set type: genes predicted for the term from their co-expression with genes already linked to it

Genes (43):
ak2, akt2, aqp1a.1, blvrb, cct2, cd2ap, cdk1, csrnp1a, ehd1b, eif3ha, ephb4b, fam53b, gadd45aa, gata1a, gfi1b, hars, hbaa1, iars1, ifi30a, igfbp1a, inppl1a, irf10, jak2a, jupa, klf17,
lbr, metap2b, naca, nfkb1, nme2b.1, pitpnaa, plk4, rab5c, rpl22l1, rpl3, slc11a2, snx5, stat6, tal1, tmod4, tspan36, vdac2, ybx1

Gene set: regulation of erythrocyte differentiation (GO:0045646)
